Disease: spinocerebellar ataxia 34
Species: Drosophila melanogaster
Database: Alliance of Genome Resources disease annotations
Description: An autosomal dominant cerebellar ataxia that is characterized by papulosquamous, ichthyosiform plaques at birth and progressive ataxia, dysarthria, nystagmus and hyporeflexia, has material basis in mutation in the ELOVL4 gene.
Identifier: DOID:0050981
Synonyms: erythrokeratodermia - ataxia; erythrokeratodermia with ataxia; Giroux Barbeau syndrome; spinocerebellar ataxia type 34
Parent terms: is a autosomal dominant cerebellar ataxia; is a Genetic Skin Diseases
Evidence codes: IEA electronic annotation

Associated genes (2):
- Elo68alpha (Elongase 68alpha): implicated via orthology, IEA based on ELOVL4 (Hsa)
- Elo68beta (Elongase 68beta): implicated via orthology, IEA based on ELOVL4 (Hsa)
